# Aplasia/Hypoplasia of the phalanges of the hallux

Organism: Homo sapiens
Source: Human Phenotype Ontology gene annotations

Genes with this phenotype in their diseases (1):
- ACVR1 (activin A receptor type 1): Fibrodysplasia ossificans progressiva (ORPHA:337, frequent)

Further genes annotated to more specific terms (8):
- MAP3K20 (mitogen-activated protein kinase kinase kinase 20)
- HOXA13 (homeobox A13)
- VAC14 (VAC14 component of PIKFYVE complex)
- IHH (Indian hedgehog signaling molecule)
- PTHLH (parathyroid hormone like hormone)
- ERF (ETS2 repressor factor)
- FIG4 (FIG4 phosphoinositide 5-phosphatase)
- HOXD13 (homeobox D13)

Identifier: HP:0010058
Synonyms: Absent/small big toe bone; Absent/underdeveloped big toe bone
Parent terms: is a Aplasia/Hypoplasia of the hallux; is a Abnormal hallux phalanx morphology; is a Aplasia/Hypoplasia of the phalanges of the toes
Child terms with annotated genes: Aplasia/Hypoplasia of the distal phalanx of the hallux (6); Aplasia/Hypoplasia of the proximal phalanx of the hallux (4); Aplasia of the phalanges of the hallux (2); Short phalanx of hallux (5)
